Bronchopneumonia
Homo sapiens, DisGeNET, all sources

UMLS: C0006285
Class: Disease or Syndrome

Score below 0.1, mostly text-mined (9):
- C5AR1 (complement C5a receptor 1)
- HMGB1 (high mobility group box 1)
- PRTN3 (proteinase 3)
- RELA (RELA proto-oncogene, NF-kB subunit)
- SYT1 (synaptotagmin 1)
- UBB (ubiquitin B)
- GORASP1 (golgi reassembly stacking protein 1)
- WNK1 (WNK lysine deficient protein kinase 1)
- MIR132 (microRNA 132)
